Organism: Homo sapiens
Source: Probes & Drugs

Targets (4):
- FPR2 (formyl peptide receptor 2): biochemical pActivity 7.31
- MTHFD1 (methylenetetrahydrofolate dehydrogenase, cyclohydrolase and formyltetrahydrofolate synthetase 1): inhibitor; biochemical pActivity 7.8; cellular pActivity 7.76
- MTHFD2 (methylenetetrahydrofolate dehydrogenase (NADP+ dependent) 2, methenyltetrahydrofolate cyclohydrolase): inhibitor; biochemical pActivity 7.33; cellular pActivity 7.96
- MTHFD2L (methylenetetrahydrofolate dehydrogenase (NADP+ dependent) 2 like): inhibitor; cellular pActivity 8.23

Compound: TH9619
